# lipid droplet formation

Organism: Xenopus tropicalis
Source: Gene Ontology annotations
Aspect: biological process
Evidence codes: IBA biological aspect of ancestor; IEA electronic annotation; ISS sequence or structural similarity

A process that results in the assembly, arrangement of constituent parts of a lipid droplet.

Genes annotated directly (8):
- aup1 (AUP1, lipid droplet regulating VLDL assembly factor): acts upstream of or within, ISS
- bscl2 (Berardinelli-Seip congenital lipodystrophy 2 (seipin)): acts upstream of or within, IEA
- cds1 (CDP-diacylglycerol synthase 1): involved in, IBA
- cds2 (CDP-diacylglycerol synthase 2): involved in, IBA
- fitm1 (fat storage-inducing transmembrane protein 1): acts upstream of or within, IEA
- fitm2 (fat storage-inducing transmembrane protein 2): acts upstream of or within, ISS
- zfyve1 (zinc finger FYVE-type containing 1): acts upstream of or within, IEA | involved in, IBA
- zfyve1l (zinc finger FYVE domain-containing protein 1-like): involved in, IBA

Identifier: GO:0140042
Synonyms: adiposome formation; lipid body formation; lipid particle formation
Parent terms: is a lipid droplet organization; is a membraneless organelle assembly; part of lipid storage
